# TP63 (tumor protein p63) (part 4 of 5)

Organism: Homo sapiens
Source: UniBind robust binding sites
Method: ChIP-seq peaks with a well-placed motif match, within 1000 bases of a transcription start site; from most of the collection's experiments

Genes with a site, most supported first, continued:
NIPA2, CYFIP1, MIR4508, NDN, SNRPN, ENSG00000214265, SNURF, SNORD116-23, ENSG00000279735, SNORD115-5, SNORD115-11, ENSG00000224078, SNORD115-14, SNORD115-32, SNORD115-31, LINC00929, GABRG3, AC104002.3, ENSG00000260382, TRPM1, LOC105370759, AVEN, GOLGA8B, GJD2, GJD2-DT,
ACTC1, ENSG00000289289, MEIS2, AC078909.1, SPRED1, ENSG00000175779, THBS1, ENSG00000278621, GPR176, GPR176-DT, BUB1B, INAFM2, CCDC9B, DISP2, ENSG00000289148, IVD, BAHD1, KNL1, GCHFR, LOC105376713, MGA, MAPKBP1, JMJD7-PLA2G4B, JMJD7, AC020659.2,
PLA2G4B, CAPN3, ZNF106, CCNDBP1, AC068724.1, LOC124903478, TGM7, AC009852.1, CKMT1B, PDIA3, CATSPER2P1, ELL3, SERF2, FRMD5, AC009996.1, RNU1-78P, ENSG00000259433, GATM, AC025580.3, AFG2B, SLC30A4, ENSG00000179362, SEMA6D, DTWD1, FAM227B,
SLC27A2, AP4E1, AC020891.2, DMXL2, LYSMD2, MAPK6, MAPK6-DT, ENSG00000259709, MYO5A, PYGO1, ENSG00000285805, PRTG, HMGB1P33, GCOM1, MYZAP, ADAM10, ENSG00000286897, MINDY2, MINDY2-DT, ENSG00000259353, ENSG00000259738, SLTM, MYO1E, ANXA2, TPM1,
ENSG00000259498, LACTB, RAB8B, USP3-AS1, TRIP4, ZNF609, OAZ2, MIR1272, PLEKHO2, ENSG00000249240, RASL12, KBTBD13, PDCD7, RNU5B-1, HACD3, DENND4A, TIPIN, ENSG00000259347, C15orf61, IQCH-AS1, SKOR1, RNU6-1, ENSG00000260007, FEM1B, ITGA11,
MIR4312, ANP32A, AC027237.4, TLE3, ENSG00000259532, UACA, LRRC49, LARP6, MYO9A, SENP8, LOXL1, LOXL1-AS1, STOML1, LOC124903523, STRA6, ENSG00000280309, ENSG00000277718, MIR6881, SEMA7A, CSK, FAM219B, SCAMP5, MAN2C1, ENSG00000260274, AC105137.2,
PTPN9, AC105020.2, CSPG4, ENSG00000246877, LOC101929408, UBE2Q2, NRG4, TMEM266, ETFA, SCAPER, LINGO1, ADAMTS7P3, AC104758.2, TBC1D2B, SH2D7, SNORA63, CIB2, IREB2, CHRNA5, ENSG00000259555, LOC390614, MORF4L1, RASGRF1-AS1, MTHFS, AC015871.7,
BCL2A1, ZFAND6, FAH, CPEB1, CPEB1-AS1, ENSG00000259315, RAMAC, BTBD1, MIR4515, ENSG00000259404, ENSG00000259609, ENSG00000291062, ZNF592, PDE8A, ENSG00000291212, AKAP13, MIR7706, NTRK3, ISG20, AC133637.2, TICRR, ANPEP, ZNF710, AC087284.1, IQGAP1,
BLM, CRTC3-AS1, FURIN, MAN2A2, AC091544.4, ENSG00000272888, ENSG00000288872, ENSG00000288991, ENSG00000258754, ENSG00000258785, ENSG00000289464, LINC00924, IGF1R, SYNM, ENSG00000259475, HSP90B2P, ENSG00000259228, ENSG00000259341, ADAMTS17, ALDH1A3, CHSY1, SNRPA1, SNRPA1-DT, TM2D3, ENSG00000289028,
ENSG00000278995, NPRL3, Z69706.1, LUC7L, RGS11, AXIN1, PGAP6, RPL23AP5, MIR5587, MIR3176, PIGQ, ENSG00000282907, WFIKKN1, METTL26, MCRIP2, AL022341.2, RHBDL1, STUB1, STUB1-DT, FBXL16, Z97653.1, ANTKMT, CCDC78, HAGHL, ENSG00000279136,
MSLNL, RPUSD1, CHTF18, SOX8, CEROX1, CACNA1H, UBE2I-AS1, UBE2I, AC120498.9, AL031714.1, TSR3, GNPTG, ENSG00000279930, CCDC154, AL031600.3, TELO2, IFT140, JPT2, ENSG00000278987, MIR3177, NME3, MRPS34, EME2, IGFALS, HAGH,
FAHD1, MSRB1, NDUFB10, PKD1-AS1, AC009065.5, PKD1, MIR3180-5, RAB26, MLST8, PGP, DNASE1L2, AC009065.1, RNPS1, ENSG00000260778, NTN3, TBC1D24, AMDHD2, CEMP1, MIR3178, ELOB, AC092117.1, PAQR4, MMP25, LOC124903629, LINC00921,
ENSG00000290183, ZNF263, TIGD7, ZNF75A, ZNF174, ZSCAN32, SLX4, CREBBP, AC005736.2, ADCY9, LOC105371062, SRL, TFAP4, UBALD1, NUDT16L1, DNAAF8, ANKS3, ENSG00000266994, ROGDI, UBN1, GLYR1, PPL, METTL22, ENSG00000140650, TMEM186,
ENSG00000260350, CARHSP1, CARHSP1-DT, USP7-AS1, HAPSTR1, GRIN2A, ATF7IP2, EMP2, TEKT5, TVP23A, CLEC16A, SOCS1, ENSG00000262703, SNN, TXNDC11, AC010654.1, RSL1D1, ENSG00000263307, GSPT1, CPPED1, BFAR, RRN3, ENSG00000260735, TMC7, ITPRIPL2,
ENSG00000261427, CCP110, KNOP1, IQCK, GPRC5B, THUMPD1, REXO5, ERI2, ENSG00000258186, ENSG00000291073, PDZD9, LOC105371129, SDR42E2, POLR3E, HS3ST2, LOC107984851, SCNN1G, AC008870.3, ERN2, ARHGAP17, ENSG00000260714, ZKSCAN2, ZKSCAN2-DT, HS3ST4, AC109449.1,
IL4R, AC106739.1, GTF3C1, XPO6, SGF29, AC020765.2, ATXN2L, AC145285.3, AC145285.6, SH2B1, TUFM, SPNS1, ENSG00000261067, MAZ, PRRT2, ENSG00000280893, PAGR1, ENSG00000238045, ASPHD1, KCTD13, ENSG00000247735, TAOK2, HIRIP3, INO80E, DOC2A,
YPEL3, YPEL3-DT, TBC1D10B, ZNF48, ENSG00000280137, ZNF747, ZNF747-DT, ENSG00000261459, ZNF785, AC093249.2, ZNF689, ENSG00000289491, SRCAP, SRCAP-AS1, ENSG00000260899, TMEM265, BCL7C, MIR762, CTF1, AC135048.2, ORAI3, ENSG00000261487, SETD1A, AC135048.3, STX4,
AC135050.3, VKORC1, ENSG00000255439, BCKDK, KAT8, AC135050.5, PRSS8, AC093520.1, ARMC5, AC026471.1, TGFB1I1, ENSG00000280132, AC026471.3, ZNF267, RNA5-8SP2, LOC105371200, TP53TG3GP, RARRES2P5, C2orf69P4, ORC6, HDIP1, ENSG00000260889, GPT2, DNAJA2, DNAJA2-DT,
NETO2, LINC02133, ENSG00000243609, ENSG00000287469, CBLN1, SYNAGE, TENT4B, NKD1, ENSG00000278909, LINC02128, CHD9, RPGRIP1L, FTO, AC018553.2, AC018553.1, IRX5, IRX6, MMP2, AMFR, MT2A, ENSG00000260549, ENSG00000291105, NUP93, NUP93-DT, HERPUD1,
AC092118.2, USB1, ZNF319, NDRG4, SETD6, ENSG00000289004, GOT2, ENSG00000245768, CDH8, BEAN1, LOC107984807, AC018557.3, PDP2, B3GNT9, ENSG00000265690, MATCAP1, E2F4, ELMO3, ENSG00000280163, FHOD1, PLEKHG4, TPPP3, HSD11B2, AC009061.1, AGRP,
RIPOR1, AC027682.6, CARMIL2, ENKD1, C16orf86, TSNAXIP1, RANBP10, THAP11, ENSG00000263126, NRN1L, ENSG00000261884, DPEP3, DUS2, DDX28, SLC7A6, CDH1, HAS3, ENSG00000272617, NFAT5, MIR1538, NOB1, WWP2, ENSG00000260156, HYDIN, CMTR2,
LOC102723786, PHLPP2, AC009097.4, DHODH, PMFBP1, ZFHX3, PSMD7, PSMD7-DT, GLG1, RFWD3, FA2H, ZFP1, ENSG00000240338, LOC100506281, TMEM170A, ENSG00000261717, ENSG00000291051, WWOX, WWOX-AS2, CMC2, CENPN, ENSG00000286221, C16orf46, ENSG00000245059, GCSH,
ENSG00000260643, ENSG00000284512, GAN, ENSG00000289067, ADAD2, ATP2C2-AS1, MEAK7, COTL1, ZDHHC7, KIAA0513, ENSG00000289551, GSE1, RN7SL381P, GINS2, IRF8, FOXF1, FENDRR, FOXC2, ENSG00000260944, FOXL1, C16orf95, C16orf95-DT, ENSG00000131152, FBXO31, MAP1LC3B,
AC092720.1, LOC124903750, MIR6775, ENSG00000260443, MIR5189, ZC3H18, ENSG00000289151, ENSG00000224888, PIEZO1-AS1, PIEZO1, CDT1, APRT, LOC101927793, CBFA2T3, LINC00304, CDH15, SLC22A31, ZNF778, ZNF778-DT, RPL13, ENSG00000200084, SPATA2L, VPS9D1-AS1, ZNF276, FANCA,
SPIRE2, ENSG00000198211, MC1R, DEF8, DBNDD1, LIAT1, LOC105371430, VPS53, TLCD3A, GEMIN4, DBIL5P, BHLHA9, TRARG1, CRK, MYO1C, INPP5K, PITPNA-AS1, RTN4RL1-AS1, AC099684.3, ENSG00000279340, MNT, MIR6776, CLUH, AC005696.1, RAP1GAP2,
AC027796.1, CAMKK1, SPNS3, AC118754.2, RPS12P29, ARRB2, ZMYND15, CXCL16, PLD2, MINK1, ENSG00000230201, C17orf107, RNF167, SLC25A11, PFN1, MIR6864, KIF1C, INCA1, NUP88, RPAIN, TXNDC17, KIAA0753, LOC122526780, FBXO39, ENSG00000279296,
ENSG00000215067, RNASEK, DVL2, PHF23, CLDN7, ENSG00000262302, AC113189.1, ZBTB4, TNFSF13, AC016876.3, MPDU1, MPDU1-AS1, DNAH2, ENSG00000288748, ENSG00000288929, CHD3, RNF227, KCNAB3, CNTROB, TRAPPC1, ALOX15B, ENSG00000275011, VAMP2, ENSG00000263620, ENSG00000271002,
PFAS, ENSG00000289984, KRABD2, AC135178.4, RNF222, MYH10, MFSD6L, PIK3R5, PIK3R5-DT, USP43, AC118755.2, AC002347.2, AC015908.4, DNAH9, MAP2K4, RPL21P122, LINC00670, COX10, COX10-DT, AC005224.1, HS3ST3B1, CDRT8, TVP23C, TVP23C-CDRT4, LOC105371559,
ADORA2B, TTC19, ZSWIM7, CENPV, ENSG00000229749, COPS3, RAI1, MIR33B, MIR6777, GID4, ATPAF2, DRG2, FLII, MIEF2, SHMT1, LGALS9C, PRPSAP2, ENSG00000263045, SACK1G, RNF112, SLC47A1P1, SLC47A2, ALDH3A1, SPECC1, LGALS9B,
MAP2K3, ENSG00000266885, CPDP1, NOS2, NLK, POLDIP2, VMA12, ENSG00000258924, SARM1, SLC46A1, RPS7P1, UNC119, ENSG00000265168, BLTP2, SUPT6H, SDF2, NEK8, ERAL1, TAOK1, AC068025.1, MIR4523, ABHD15, SSH2, AC023389.1, SLC6A4,
CPD, ENSG00000290928, ENSG00000264538, AC003101.2, ENSG00000266448, ENSG00000265574, RHOT1, MYO1D, MYO1D-DT, H2BN1, TMEM98, SPACA3, ENSG00000266535, TMEM132E, TMEM132E-DT, RAD51D, SLFN5, AC022916.1, ENSG00000289211, ENSG00000267648, LOC105371749, ZNHIT3, DUSP14, ENSG00000289110, MIR378J,
GPR179, LASP1, ENSG00000266048, LRRC37A11P, FBXL20, AC005288.1, MED1, PNMT, IKZF3, ZPBP2, ORMDL3, LRRC3C, AC090844.2, THRA, MSL1, WIPF2, KRTAP4-8, KRTAP17-1, KRT16, KRT42P, ENSG00000278954, NT5C3B, KLHL11, ODAD4, C17orf113,
ZNF385C, RAB5C, ENSG00000267261, ENSG00000267658, KCNH4, GHDC, CAVIN1, ATP6V0A1, HSD17B1P1, HSD17B1-AS1, TUBG1, RETREG3, PLEKHH3, PSME3, RPL27, ENSG00000267681, TMEM106A, DUSP3, PYY, NAGS, TMEM101, G6PC3, ATXN7L3, UBTF, AC003102.1,
FAM171A2, CCDC43, ENSG00000279879, ADAM11, KIF18B, ENSG00000267334, C1QL1, PLCD3, ACBD4, ENSG00000233483, ENSG00000267446, ARHGAP27, WNT3, GOSR2, ENSG00000261886, ENSG00000262633, EFCAB13, ENSG00000263293, KPNB1, KPNB1-DT, TBKBP1, TBX21, NFE2L1-DT, AC103702.1, HOXB5,
TTLL6, ATP5MC1, UBE2Z, ENSG00000248278, AC091133.1, IGF2BP1, ENSG00000251461, ZNF652, ZNF652-AS1, AC091180.3, NGFR, ENSG00000279036, SPOP, AC027801.1, PICART1, H1-9P, XYLT2, ACSF2, AC021491.1, EPN3, LOC105371824, CACNA1G, CACNA1G-AS1, ANKRD40, LUC7L3,
NME2, MBTD1, HLF, MMD, NOG, DGKE, C17orf67, ENSG00000262408, ENSG00000280028, VEZF1, ENSG00000280233, DYNLL2, DYNLL2-DT, TSPOAP1, ENSG00000266648, TEX14, IGBP1C, PPM1E, ENSG00000278863, CLTC, AC091271.1, MIR21, TUBD1, RPS6KB1, RNFT1,
RNFT1-DT, TBX4, EFCAB3, LOC107985020, ENSG00000279713, CYB561, ACE, MAP3K3, LIMD2, ENSG00000279369, SMARCD2, CD79B, ENSG00000285947, PRR29, PRR29-AS1, POLG2, DDX5, CEP95, SMURF2, ENSG00000265982, ARHGAP27P1-BPTFP1-KPNA2P3, MIR6080, ENSG00000266155, ENSG00000272346, ENSG00000280299,
GNA13, CEP112, PRKCA, CACNG5, AC005544.2, HELZ, ENSG00000266473, PSMD12, PITPNC1, NOL11, C17orf58, KPNA2, ENSG00000267472, WIPI1, PRKAR1A, FAM20A, LINC01482, ABCA6, ABCA10, KCNJ2, AC007423.1, CPSF4L, CDC42EP4, AC125421.1, TTYH2,
MGC16275, GPR142, CD300A, RAB37, ENSG00000266036, MIR3615, HID1-AS1, SLC16A5, NUP85, MRPS7, GGA3, TMEM94, TSEN54, LLGL2, MYO15B, SMIM5, WBP2, AC087289.5, TRIM47, ENSG00000267426, ACOX1, TEN1, TEN1-CDK3, ENSG00000279382, PRPSAP1,
RHBDF2, ST6GALNAC2, SNHG20, SCARNA16, MIR6516, LOC400622, AC021683.6, TMC8, TK1, AFMID, BIRC5, ENSG00000279886, SOCS3, SOCS3-DT, ENSG00000267432, C1QTNF1, ENGASE, LOC124904072, CCDC40, TBC1D16, EIF4A3, ENSG00000279259, AC087741.1, SLC26A11, SGSH,
ENDOV, RNF213-AS1, AC120024.1, ENSG00000290024, ENSG00000280351, BAIAP2, BAIAP2-DT, MIR657, MIR3065, MIR338, LMTK1, MIR1250, PVALEF, AC027601.3, CEP131, ENSG00000260005, SLC38A10, ENSG00000185168, TMEM105, RENO1, AC110285.5, ENSG00000289913, ENSG00000279692, ENSG00000278200, ENSG00000289140,
ACTG1, ENSG00000289182, AC139149.1, FSCN2, NPLOC4, TSPAN10, HGS, ARL16, MCRIP1, P4HB, AC145207.2, SIRT7, MAFG, MILIP, ASPSCR1, DUS1L, FASN, SLC16A3, MIR6787, CSNK1D, ENSG00000287737, CD7, AC132938.1, CYBC1, AC132938.6,
NARF, NARF-AS2, FOXK2, AC124283.3, ENSG00000265136, ENSG00000262147, WDR45B, ENSG00000279613, RAB40B, ENSG00000289945, TBCD, QTGAL, THOC1, ENSG00000263884, AP001178.1, MYL12A, AP005329.3, MYL12B, MYL12-AS1, ENSG00000262001, ZBTB14, EPB41L3, ARHGAP28, LINC00668, LAMA1,
ENSG00000225212, RAB12, AP000864.1, RPS4XP19, TWSG1, TWSG1-DT, AP001033.3, RALBP1, PPP4R1, ENSG00000263627, VAPA, AC006238.1, AP005271.1, APCDD1, AP001099.1, LOC105371993, LOC107985122, ADGRA3P1, TUBB6, AFG3L2, SPIRE1, PSMG2, PTPN2, CEP192, ENSG00000266969,
AP002439.1, LDLRAD4, MC2R, ESCO1, SNRPD1, MIR320C1, MIB1, GATA6-AS1, CABLES1, RMC1, TTC39C, TTC39C-AS1, ZNF521, PSMA8, AQP4, CDH2, AC090506.1, B4GALT6, SLC25A52, TRAPPC8, AC009831.1, ASXL3, ENSG00000267642, DTNA, DTNA-AS1,
ZNF396, AC090220.1, RPRD1A, MIR4318, LOC101927879, ENSG00000289833, SETBP1-DT, LOC100422497, ARK2N, ARK2C, PIAS2, KATNAL2, IER3IP1, ENSG00000267228, SMAD2, ZBTB7C, SMAD7, DYM, C18orf32, AC100778.3, MIR1539, SMUG1P1, MBD1, ME2, SMAD4,
ENSG00000289868, POLI, ENSG00000277324, ENSG00000267325, WDR7, TXNL1, ST8SIA3, FECH, NARS1, ATP8B1-AS1, AC027097.2, MALT1, MALT1-AS1, ZNF532, SEC11C, LMAN1, ENSG00000256704, AC090377.1, ENSG00000267153, HMGN1P31, PHLPP1, KDSR, KDSR-DT, HMSD, SERPINB8,
LOC105372165, LOC100131011, TMX3, RTTN, LOC105372180, SOCS6, NETO1, ENSG00000263958, LOC124904358, CYB5A, CNDP2, ZNF407, ZNF407-AS1, LOC107985177, AC103808.1, AC009716.1, ZNF516-AS1, ENSG00000265934, ZNF236, ZNF236-DT, ENSG00000266844, MBP, ENSG00000279981, ENSG00000279397, CTDP1,
CTDP1-DT, AC068473.5, KCNG2, RBFA, AC090360.1, RBFADN, PARD6G-AS1, SHC2, TPGS1, ENSG00000266933, CDC34, FGF22, RNF126, AC004156.1, FSTL3, PRSS57, PALM, PTBP1, MIR4745, MIR3187, R3HDM4, ARID3A, AC005391.1, AC004528.2, TMEM259,
RNU6-2, CNN2, GPX4, SBNO2, STK11, CBARP, ENSG00000267778, MIDN, ENSG00000288704, CIRBP-AS1, FAM174C, EFNA2, AC005329.3, ENSG00000248015, RPS15, AC027307.3, REEP6, PCSK4, MBD3, UQCR11, ENSG00000267059, TCF3, AC005256.1, REXO1, AC012615.4,
KLF16, AC005306.1, MKNK2, AP3D1, DOT1L, PLEKHJ1, SF3A2, MIR6789, OAZ1, ENSG00000273734, LINGO3, AC005258.2, MIR7108, LMNB2, RNU6-993P, GNG7, ZNF555, ZNF57, GNA11, NFIC, ENSG00000279599, ENSG00000267436, CACTIN, PIP5K1C, TJP3,
ENSG00000266989, NMRK2, ENSG00000289254, PIAS4, AC016586.1, ZBTB7A, YJU2, ENSG00000280247, MIR4746, AC011498.2, AC011498.6, TIPE1, MYDGF, FEM1A, AC005523.1, ENSG00000290068, TICAM1, ARRDC5, LOC105372253, ZNRF4, MICOS13, CATSPERD, LONP1, PRR22, NDUFA11,
VMAC, ENSG00000267314, ENSG00000267740, ENSG00000267299, RFX2, ENSG00000284490, MLLT1, ACER1, MIR3940, DENND1C, MIR6791, ZNF557, MBD3L3, INSR, ZNF358, MCOLN1, ENSG00000268614, CAMSAP3, ENSG00000269711, PRR36, MAP2K7, AC010336.1, ENSG00000269139, ENSG00000167774, RPS28,
NDUFA7, HNRNPM, ENSG00000279827, ZNF414, MYO1F, ZNF558, ZNF699, ZNF177, FBXL12, UBL5, PIN1, PIN1-DT, PPAN, PPAN-P2RY11, AC011511.3, ICAM5, ICAM4-AS1, KEAP1, S1PR5, CDKN2D, ILF3, ILF3-DT, CARM1, YIPF2, TIMM29,
SMARCA4, AC011442.1, KANK2, EPOR, ELAVL3, ZNF653, ENSG00000267477, ENSG00000289985, ZNF823, ZNF441, ZNF439, ENSG00000278897, ENSG00000213297, ZNF625, ZNF44, MTND2P40, ENSG00000230310, ENSG00000269242, HOOK2, MAST1, RTBDN, DNASE2, AC020934.2, MIR6515, RAD23A,
STX10, IER2, AC011446.3, ENSG00000267598, CACNA1A, C19orf53, AC008686.1, ZSWIM4, ENSG00000267519, NANOS3, PODNL1, RFX1, AC022098.4, IL27RA, AC022098.2, EEF1DP1, MIR1199, PRKACA, LOC124904642, ASF1B, ADGRL1-AS1, ADGRL1, PKN1, PTGER1, MIR639,
TEKTL1, ENSG00000268564, EPHX3, WIZ, MIR1470, CYP4F22, UCA1, CLEC4OP, LINC00661, ENSG00000280412, ENSG00000279198, RAB8A, HSH2D, KLF2, EPS15L1, ENSG00000289330, C19orf44, CALR3, CHERP, AC008764.6, SLC35E1, LOC105372295, MED26, ENSG00000141979, NWD1,
HAUS8, NR2F6, ANKLE1, ANO8, TMEM221, MAP1S, INSL3, RPL18A, KCNN1, ARRDC2, NAXEP2, MAST3, PIK3R2, ENSG00000268173, RAB3A, AC005759.1, IQCN, JUND, MIR3188, LSM4, SSBP4, ELL, ENSG00000288837, RNU6-1028P, TM6SF2,
ENSG00000267629, GATAD2A, CILP2, LPAR2, ENSG00000271499, ENSG00000224864, ZNF626, ZNF708, ZNF43, ZNF257, AC011467.7, ENSG00000270475, ZNF730, AC092329.4, VN1R90P, SLC25A1P5, UQCRFS1, UQCRFS1-DT, PLEKHF1, CCNE1, TSHZ3, ENSG00000267662, AC011518.1, LINC01782, DPY19L3,
DPY19L3-DT, ANKRD27, RGS9BP, NUDT19, ENSG00000267475, ENSG00000290058, ENSG00000267245, RHPN2, CEBPA, AC008738.5, CEBPA-DT, PEPD, KCTD15, ENSG00000277013, ENSG00000289539, ENSG00000270849, AC010504.1, WTIP, SCGB2B2, ZNF30, ENSG00000270876, HPN, FXYD7, HAMP, FFAR1,
ENSG00000283479, AC002511.1, GAPDHS, KMT2B, LIN37, ENSG00000280194, SDHAF1, CAPNS1, ENSG00000267142, ZNF461, AC074138.1, ZNF568, ZNF875, ZNF527, ZNF570, ZNF569, ZFP30, SIPA1L3, WDR87, PPP1R14A, SPINT2, CATSPERG, GGN, SPRED3, MAP4K1-AS1,
ACTN4, ENSG00000268083, FBXO17, GMFG, SAMD4B, AC011445.2, PAF1, MED29, ZFP36, MIR4530, SUPT5H, EID2B, AC011500.3, EID2, PSMC4, MAP3K10, TTC9B, AKT2, PLD3, C19orf47, SERTAD3, SERTAD3-AS1, BLVRB, SPTBN4, SHKBP1,
AC008537.4, CYP2T3P, AC011510.1, CEACAM5, ENSG00000267881, AC010247.2, ZNF526, ERF, ENSG00000268643, CIC, MEGF8, CNFN, XRCC1, L34079.3, ZNF576, SRRM5, ZNF283, ENSG00000267173, ZNF285, ZNF180, ENSG00000224366, ENSG00000288773, BCL3, NECTIN2, RELB,
CLASRP, GEMIN7, AC005757.1, NKPD1, FOSB, ENSG00000279407, MEIOSIN, SIX5, ENSG00000268434, DMWD, RSPH6A, SYMPK, FOXA3, MYPOP, PGLYRP1, PPP5C, AC007193.1, DACT3, DACT3-AS1, AC008635.1, ARHGAP35, NPAS1, CCDC9, AC008532.1, INAFM1,
DHX34, ENSG00000288827, KPTN, ENSG00000268061, NAPA, BICRA, NOP53, PLA2G4C, SYNGR4, TMEM143, GRWD1, LMTK3, DBP, SEC1P, CA11, NTN5, MAMSTR, PPP1R15A, MIR6798, KCNA7, SNRNP70, LIN7B, PPFIA3, C19orf73, TEAD2,
DKKL1, FCGRT, SCAF1, BCL2L12, IRF3, MIR5088, TSKS, MIR6800, PTOV1, PTOV1-AS1, MIR4749, AC018766.1, ENSG00000142539, SPIB, GARIN5A, EMC10, ENSG00000289950, SHANK1, CLEC11A, ACP4, C19orf48P, SNORD88A, SNORD88B, ENSG00000269495, KLK5,
KLK13, LIM2, ENSG00000268889, ENSG00000255441, SIGLEC8, ENSG00000269130, SIGLEC14, ZNF841, ZNF766, ZNF480, ZNF880, ZNF528, ZNF528-AS1, ZNF83, LOC122539214, ZNF28, ZNF468, ZNF888, ENSG00000269646, ZNF702P, ZNF415, ZNF677, ZNF525, ZNF761, TPM3P9,
MIR512-1, MYADM, ENSG00000228323, DNAAF3-AS1, ENSG00000267110, DNAAF3, LOC124904795, SYT5, TMEM86B, MIR6802, MIR6803, HSPBP1, GARIN5B, IL11, AC020922.3, TMEM238, UBE2S, FIZ1, ZNF583, ZNF667-AS1, ZNF667, ZFP28, ZFP28-DT, ZNF470, ZNF470-DT,
ZNF835, ZIM2-AS1, ZNF304, AC005261.2, ZNF547, TRAPPC2B, ENSG00000268133, ZNF548, ENSG00000269533, TPRG1LP1, ZNF256, ZSCAN1, ZNF329, ZNF544, ENSG00000283515, ENSG00000268049, ZNF497, ENSG00000252211, ENSG00000268230, ENSG00000269054, ZNF837, ZNF584, ZNF132, ENSG00000269473, ZNF324,
TRIM28, RN7SL525P, MZF1, RPL23AP79, FAM110C, SH3YL1, ACP1, LOC105373346, TMEM18, TMEM18-DT, PXDN, ENSG00000232057, ENSG00000290112, DCDC2C, AC010907.1, SOX11, ENSG00000224128, AC108025.1, AC010729.2, ENSG00000232044, ENSG00000235665, ENSG00000236790, AC092617.1, MBOAT2, ENSG00000290023,
ENSG00000242136, ASAP2, GRHL1, LOC105373422, AC104794.4, KLF11, HPCAL1, LOC101929691, ODC1, ENSG00000257135, NOL10, RN7SL832P, PDIA6, KCNF1, CDK8P1, LPIN1, AC068286.2, ENSG00000224604, SMC6, GEN1, KCNS3, LINC01376, MIR4757, LINC00954, MATN3,
AC023137.1, AC012065.1, LDAH, ENSG00000228999, LINC01884, KLHL29, PFN4, FAM228B, ENSG00000276087, ENSG00000286829, NCOA1, EFR3B, RN7SL856P, GAREM2, CIMIP2C, EMILIN1, CAD, MPV17, EIF2B4, SNX17, NRBP1, LINC01460, PPP1CB, LOC100505774, SPDYA,
AC097724.1, AC105398.1, LCLAT1, GALNT14, CAPN14, MEMO1, SLC30A6, SLC30A6-DT, YIPF4, FEZ2, STRN, RNU6-939P, QPCT, ENSG00000285925, AC016995.1, LINC02613, ENSG00000235586, GALM, GEMIN6, ARHGEF33, LOC375196, MAP4K3, MAP4K3-DT, MTA3, LINC02590,
ZFP36L2, LRPPRC, ENSG00000288707, LOC124907760, SIX2, PRKCE, EPAS1, RHOQ, ATP6V1E2, SOCS5, ENSG00000222005, EPCAM, KCNK12, MSH6, FOXN2, LOC105374593, PPP1R21, ENSG00000272663, ENSG00000238165, SPTBN1, MTIF2, CCDC88A, PUS10, PEX13, SANBR,
AHSA2P, CCT4, EHBP1, OTX1, MDH1, WDPCP, PELI1, ENSG00000260101, ENSG00000273763, AC012370.1, AC007389.5, MEIS1, PPP3R1, AC017083.1, GFPT1, ANXA4, PCBP1, PCBP1-AS1, TGFA, FIGLA, ATP6V1B1, PAIP2B, DYSF, CYP26B1, ENSG00000289615,
EXOC6B, SPR, EMX1, NOTO, EGR4, MTHFD2, AC073263.2, AC005041.4, MOGS, AC005041.5, TLX2, AUP1, HTRA2, LOC102724497, HK2, HK2-DT, TACR1, ENSG00000182814, ENSG00000186854, KCMF1, ENSG00000290085, MAT2A, PARTICL, RNF181, ENSG00000288858,
GNLY, ST3GAL5, ENSG00000232504, POLR1A, PTCD3, CHMP3, RNF103, KRCC1, RPIA, EIF2AK3, AC103563.2, FAHD2A, TMEM127, CIAO1, SNRNP200, AC021188.1, ARID5A, CNNM3, ENSG00000289135, ANKRD23, SEMA4C, ZAP70, UNC50, COA5, TSGA10,
LIPT1, ENSG00000273155, TXNDC9, EIF5B, REV1, LONRF2, CHST10, RNF149, ENSG00000281162, IL1R1, IL33R, SLC9A2, MRPS9, MRPS9-AS2, ENSG00000235319, TGFBRAP1, ECRG4, UXS1, SLC5A7, RANBP2, CCDC138, EDAR, AC011753.2, SEPTIN10, SOWAHC,
MALL, MTLN, ACOXL, ANAPC1, MERTK, TMEM87B, AC093675.1, ENSG00000278962, ZC3H6, POLR1B, ENSG00000231747, IL1B, IL36RN, DPP10, DDX18, ENSG00000236255, CCDC93, ENSG00000279227, INSIG2, DBI, C2orf76, SCTR, PTPN4, NIFK, ERCC3,
AC068282.1, AC068282.2, PROC, IWS1, ENSG00000272789, SFT2D3, POLR2D, SAP130, UGGT1, ENSG00000289982, NOC2LP1, AMER3, LOC124907890, ARHGEF4, ARHGEF4-AS1, SMIM39, FAM168B, ENSG00000214077, ENSG00000204434, LYPD1, NCKAP5-AS2, CCNT2, ENSG00000224043, R3HDM1, ZRANB3,
UBXN4, LCT, MCM6, DARS1, DARS1-AS1, CXCR4, ENSG00000289974, SPOPL, ENSG00000228043, NXPH2, QTMAN-AS1, ZEB2-AS1, ENSG00000273537, ENSG00000277444, TEX41, ACVR2A, LYPD6B, ENSG00000224337, ARL5A, STAM2, AC079790.2, RPRM, GALNT13, NR4A2, UPP2,
AC013731.1, RNU6-580P, MARCHF7, AC009961.1, CD302, AC009961.4, RN7SL423P, PSMD14-DT, ENSG00000226121, EIF3EP2, GRB14, XIRP2, CERS6, ENSG00000213160, UBR3, ITGA6, AC078883.2, PDK1, ENSG00000225205, ENSG00000280414, AC010894.3, ENSG00000279884, WIPF1, HOXD13, HOXD9,
HOXD8, ENSG00000226273, AC079305.1, AGPS, AGPS-DT, PDE11A, RBM45, RNU5E-9P, CHROMR, UBE2E3, ENSG00000236153, NEUROD1, CERKL, ITPRID2, ENSG00000260742, FRZB, NCKAP1, ZNF804A, LOC105373780, ZC3H15, COL3A1, WDR75, ENSG00000288866, PMS1, ORMDL1,
AKAP19, INPP1, NAB1, AC006460.2, MYO1B, MYO1B-AS1, LOC729254, HECW2-AS1, HECW2, GTF3C3, COQ10B, MOB4, PLCL1, SEPHS1P6, SPATS2L, BZW1, BZW1-AS1, BICD1P1, CLK1, CASP10, MPP4, SNORD70, FAM117B, CYP20A1, ENSG00000289294,
METTL21A, CCNYL1, IDH1, IDH1-AS1, PCED1CP, IKZF2, AC079610.1, SPAG16, ENSG00000196096, ENSG00000177261, BARD1, SNHG31, ATIC, AC092844.1, LINC00607, PECR, TMEM169, ENSG00000233143, RNA5SP120, ENSG00000223874, ARPC2, CATIP-AS1, ENSG00000288819, USP37, CNOT9,
FEV, IHH, NHEJ1, ANKZF1, ATG9A, TUBA4A, DNAJB2, DNPEP, DNPEP-AS1, SPEG, CHPF, TMEM198, OBSL1, AC019211.1, CT75, ACSL3, AP1S3, DOCK10, NYAP2, IRS1, AC010735.2, MFF-DT, SCYGR1, AC012070.1, ENSG00000230385,
ENSG00000235013, SPATA3, AC009407.1, ARMC9, MIR1244-1, NPPC, DIS3L2, ENSG00000230122, ECEL1P2, ALPG, ALPI, ECEL1, RN7SL32P, DGKD, AC013726.1, SH3BP4, RNU7-127P, GBX2, GBX2-AS1, UBE2F, RNU6-1333P, SCLY, HDAC4, HDAC4-AS1, GPC1,
AC124862.1, DUSP28, RNPEPL1, AGXT, SEPTIN2, AC104841.1, FARP2, BOK, LOC105373974, ATG4B, THAP4, ING5, ENSG00000233806, NRSN2, TRIB3, SCRT2, ENSG00000270299, SLC52A3, TMEM74B, ENSG00000274269, RAD21L1, FKBP1A, ENSG00000274322, MIR6869, NSFL1C,
SIRPA, ZNF343, NOP56, MIR1292, CPXM1, TMEM239, PCED1A, VPS16, RN7SL555P, SLC4A11, DNAAF9, ATRN, SIGLEC1, SPEF1, CDC25B, CENPB, ENSG00000274949, MAVS, PANK2, ENSG00000229539, PRNP, TMEM230, ENSG00000182621, PLCB4, ANKEF1,
AL050403.2, ENSG00000271397, BTBD3, KIF16B, SNRPB2, AL034428.1, BFSP1, DSTN, RRBP1, AL160411.1, PET117, ZNF133, DZANK1, POLR3F, SEC23B, SLC24A3, AL136090.1, RIN2, AL121761.1, NAA20, CFAP61, CRNKL1, RALGAPA2, ENSG00000228935, SSTR4,
THBD, CD93, LINC03125, NXT1, LINC01431, CST9, SYNDIG1, APMAP, AL035661.2, VSX1, PYGB, ABHD12, GINS1, FAM182A, DUX4L37, LOC110467523, RNA5SP528, HM13, COX4I2, DUSP15, ENSG00000286311, COMMD7, ENSG00000285382, DNMT3B, BPIFB6,
CBFA2T2, ZNF341, LOC124904890, ITCH, ENSG00000289720, DYNLRB1, TP53INP2, ACSS2, MYH7B, GSS, MIR499A, MIR499B, TRPC4AP, ENSG00000279253, EIF6, FER1L4, ROMO1, NFS1, EPB41L1, MYL9, TGIF2, DLGAP4-AS1, TGIF2-RAB5IF, ENSG00000289373, MTCL2,
AL034422.1, SRC, AL359555.2, ACTR5, SACK1D, MAFB, PLCG1, PLCG1-AS1, ZHX3, LPIN3, CHD6, ENSG00000288843, NEFHP2, SRSF6, ENSG00000288000, MYBL2, HNF4A, WFDC12, RBPJL, AL021578.1, SYS1, SYS1-DBNDD2, WFDC3, AL008726.1, PCIF1,
AL162458.1, SLC12A5, NCOA5, RPL13P2, ZNFX1, ZFAS1, SNORD12C, ENSG00000277830, KCNB1, RNU6-919P, CEBPB, RIPOR3-AS1, RIPOR3, PARD6B, NFATC2, RPL36P1, ZNF217, ENSG00000235415, CYP24A1, SPO11, RAE1, RBM38, ENSG00000218018, CTCFL, AL035541.1,
VAPB, ENSG00000215440, GNAS-AS1, ENSG00000275069, GNAS, ENSG00000225806, ATP5F1E, ENSG00000289837, SYCP2, FAM217B, PPP1R3D, MIR3195, PSMA7, ADRM1, MIR133A2, ENSG00000273812, ENSG00000289634, AL357033.1, AL357033.3, SLCO4A1, TCFL5, DIDO1, GID8, SLC17A9, AL096828.3,
NKAIN4, FLJ16779, ARFGAP1, MIR4326, CHRNA4, EEF1A2, PPDPF, SRMS, HELZ2, RTEL1-TNFRSF6B, RTEL1, TNFRSF6B, ARFRP1, ZGPAT, ENSG00000273154, ENSG00000273047, ENSG00000229299, ZBTB46, RNU1-134P, MIR1914, MIR647, C20orf204, MIR6813, LOC105377134, ENSG00000277572,
MIR99AHG, MRPL39, ATP5PF, GABPA, ADAMTS1, HSPD1P7, KRTAP27-1, TIAM1, TIAM1-AS1, SOD1, ENSG00000234509, EVA1C, LOC124905012, IFNGR2, ENSG00000289939, DONSON, ITSN1, CRYZL1, ENSG00000159216, SETD4, ENSG00000236677, CBR1, ENSG00000289001, CHAF1B, CLDN14,
HLCS-AS1, ENSG00000215734, RIPPLY3, TTC3, PIGP, VPS26C, AP001412.1, AP001437.1, KCNJ6, PSMG1, AF129408.1, HMGN1, LCA5L, SH3BGR, DSCAM, BACE2, MIR3197, ENSG00000184012, AP001610.3, MIR6814, RIPK4, ENSG00000289513, C2CD2, ZBTB21, ZNF295-AS1,
UMODL1-AS1, SLC37A1, PKNOX1, HSF2BP, RRP1B, PDXK, AP001053.1, CSTB, TMEM97P1, RRP1, TRAPPC10, AIRE, PFKL, AP001062.1, AP001062.3, TRPM2, MTND5P1, ENSG00000289144, SUMO3, ITGB2, SSR4P1, AL133499.1, ENSG00000288842, ENSG00000273796, COL18A1,
COL6A1, LSS, MCM3AP-AS1, C21orf58, DIP2A, ENSG00000289421, IL17RA, HDHD5, HDHD5-AS1, CECR2, BCL2L13, ATP6V1E1, BID, MICAL3, ENSG00000260924, ENSG00000289481, UFD1-AS1, C22orf39, UFD1, CDC45, SEPTIN5, SEPT5-GP1BB, TBX1, COMT, MIR4761,
ARVCF, TANGO2, DGCR8, DGCR6L, AC007663.3, MED15, ENSG00000229107, SNAP29, PI4KA, CRKL, LINC01637, UBE2L3, PPIL2, ENSG00000224086, TOP3B, ENSG00000253126, AC245060.2, IGLV3-19, IGLC1, GNAZ, LOC124905170, GUSBP11, ENSG00000290440, ZNF70, MMP11,
ENSG00000251357, AC253536.3, CABIN1, SPECC1L, ENSG00000215464, SPECC1L-ADORA2A, GGT1, CRYBB3, ENSG00000231466, MIAT, ENSG00000278404, AL020994.1, MN1, TTC28, XBP1, Z93930.2, ZNRF3, KREMEN1, AL031186.1, GAS2L1, ASCC2, ENSG00000249590, MTFP1, PES1, PATZ1,
ENSG00000213888, DRG1, EIF4ENIF1, AL096701.4, PISD, DEPDC5, ENSG00000285404, YWHAH-AS1, RFPL2, SLC5A4-AS1, FBXO7, Z82196.1, TOM1, AL008635.1, HMOX1, RASD2, APOL6, Z95114.4, MTCO1P20, MYH9, MYH9-DT, TXN2, FOXRED2, AL022313.3, CSF2RBP1
